Organism: Schizosaccharomyces pombe
Source: Gene Ontology annotations
Aspect: molecular function
Evidence codes: IBA biological aspect of ancestor; IDA direct assay; IEA electronic annotation; IMP mutant phenotype

Genes annotated directly (1):
- aph1 (bis(5'-nucleosidyl)-tetraphosphatase): enables, IDA PMID:10970777; IMP PMID:8554540; IEA; IBA

GO term: bis(5'-nucleosyl)-tetraphosphatase (asymmetrical) activity
Catalysis of the reaction: P(1),P(4)-bis(5'-nucleosyl)tetraphosphate + H2O = NTP + NMP. Acts on bis(5'-guanosyl)-, bis(5'-xanthosyl)-, bis(5'-adenosyl)- and bis(5'-uridyl)-tetraphosphate.
Identifier: GO:0004081
Parent terms: is a bis(5'-nucleosyl)-tetraphosphatase activity
